Eye Neoplasms
Homo sapiens, Enrichr library DisGeNET

Set type: genes associated with a disease
Resource: https://www.disgenet.org

Genes (13):
BRAF, EFS, EWSR1, FLI1, FLII, MYCN, NDP, OCM, RB1, SERPINF1, TCHP, TGFB1, XPA
